Organism: Homo sapiens
Source: miEAA, miRTarBase mature

microRNAs (8):
- hsa-miR-335-5p
- hsa-miR-3672
- hsa-miR-4524a-3p
- hsa-miR-526b-5p
- hsa-miR-578
- hsa-miR-6864-3p
- hsa-miR-9-5p
- hsa-miR-98-5p

microRNA set: FRMD4B
